Organism: Homo sapiens
Source: miEAA, miRPathDB GO Biological process mature

microRNAs (1):
- hsa-miR-206

microRNA set: cellular response to ATP
